Disease: Familial hyperaldosteronism type 1
Species: Homo sapiens
Database: DisGeNET, all sources
UMLS: C3838731
Class: Disease or Syndrome

Score below 0.1, mostly text-mined (6):
CYP11B2, CYP11B1, AGT, ENPEP, NR3C2, REN
